Transcription factor: TP53 (tumor protein p53)
Species: Homo sapiens
Database: DoRothEA
Confidence scale: A (highest, curated) to E (lowest, predicted from motifs or co-expression)

Confidence A, negative mode of regulation (56):
ABCB1, AFP, AKT1, BCL2, BCL3, BIRC5, BRCA1, BRCA2, CCNB1, CCND1, CDK1, CHEK1, CHEK2, CHUK, CTNNB1, DNMT1, E2F1, E2F3, ELF4, EZH2, FGF2, GADD45A, HNF4A, HRAS, HSP90AB1,
IGF1R, INTS7, KLK3, MAD1L1, MAP4, MCM7, MET, MGMT, MYC, NFATC4, NOS2, PERP, PIAS3, PLK1, PTEN, PTPA, RASSF1, RB1, S100B, SLC2A1, SLC6A6, SSTR2, STAT3, TBXAS1, TCF7L2,
TERT, TP63, TYMS, UHRF1, VEGFA, WRN

Confidence A, positive mode of regulation (192):
ABCC1 ACTA2 ADA ADGRB1 ADGRB2 AIFM2 ALDH1A3 ALOX5 ANTXR1 APAF1 APCS ARID3A ASCC3 ATF3 BAK1 BAX BBC3 BCL2L1 BCL2L14 BCL6 BDKRB2 BID BIRC8 BNIP3L BTG1
BTG2 BTG3 CABLES1 CASP1 CASP10 CASP3 CASP6 CAV1 CCNA1 CCNA2 CCNG1 CCNG2 CCNK CD82 CDC25C CDH13 CDKN1A CDKN1B CHMP4C CKM COL18A1 COP1 CTSD CX3CL1 CYP24A1
DCC DDB1 DDB2 DDIT4 DDR1 DKK1 DUSP1 DUSP11 DUSP5 E2F7 EDN2 EEF1A1 EGFR EGR1 EI24 EPCAM EPHA2 ESR1 FANCC FAS FBLN1 FBLN2 FDXR FLT1 FOS
FRMD5 GADD45G GDF15 GHR GML GPNMB GPX1 GSTP1 HGF HIC1 HIPK2 HNRNPUL1 HTT IER3 IFI16 IGFBP3 IL1B ING1 IRF5 JAK2 KAT2B KRT8 LIF LIG1 LITAF
MAPK8 MDM2 MDM4 MKI67 MLH1 MMP2 MRPL27 MSH2 MUC2 NDRG1 NHLH2 NINJ1 NLRC4 NME1 OGG1 P2RX6 PAX5 PCBP4 PCNA PDGFRB PEG3 PIDD1 PLAGL1 PLK2 PLK3
PMAIP1 PML PMS2 POLD1 PPM1D PPM1J PRDM1 PRG3 PRKAB1 PRODH PTPN13 PTTG1 PYCARD RABGGTA RAD51 RAD51B RCHY1 RELA RGCC RHOA RNF144B RPS27L RRM1 RRM2B S100A2
SCN3B SERPINB5 SERPINE1 SERTAD1 SESN1 SESN2 SFN SH2D1A SIAH1 SIVA1 SMPD3 STAT1 STEAP3 SYK TAP1 TBC1D31 TCEAL1 TENT4A TGFA TGFB1 THBS1 TIGAR TNFRSF10A TNFRSF10B TNFRSF10C
TNFRSF10D TP53AIP1 TP53I3 TP53INP1 TP53TG1 TP53TG5 TP73 TP73:DELTA TRIAP1 TRIM22 TSC2 TYRP1 UBE2L3 VCAN VDR XPC ZMAT3
